# regulation of endothelial cell differentiation

Organism: Homo sapiens
Source: Harmonizome dataset GO Biological Process Annotations 2015
Set type: biological process

Any process that modulates the frequency, rate or extent of endothelial cell differentiation. (Gene Ontology, GO_0045601)

Genes (15):
- BTG1 (BTG anti-proliferation factor 1)
- NOTCH1 (notch receptor 1)
- ETV2 (ETS variant transcription factor 2)
- XDH (xanthine dehydrogenase)
- S1PR2 (sphingosine-1-phosphate receptor 2)
- BMP4 (bone morphogenetic protein 4)
- S1PR3 (sphingosine-1-phosphate receptor 3)
- TMEM100 (transmembrane protein 100)
- APOLD1 (apolipoprotein L domain containing 1)
- ALOX12 (arachidonate 12-lipoxygenase, 12S type)
- NOTCH4 (notch receptor 4)
- GDF2 (growth differentiation factor 2)
- BMP6 (bone morphogenetic protein 6)
- ACVRL1 (activin A receptor like type 1)
- CTNNB1 (catenin beta 1)

Link: http://amigo.geneontology.org/amigo/term/GO:0045601
